oliguria
Mus musculus, Mouse Genome Informatics, Mammalian Phenotype annotations of single-gene genotypes

a reduction in the volume of urine produced and excreted; however, some urine is still produced

Identifier: MP:0003620
Synonyms: low urine output; oliguresis
Parent terms: is a decreased urine output

Genes whose perturbation gives this phenotype (22):
- Phex (phosphate regulating endopeptidase homolog, X-linked): Phex<Mhdabap024>/Y PMID:29735309
- Cyp4a10 (cytochrome P450, family 4, subfamily a, polypeptide 10): Cyp4a10<tm1Jhc>/Cyp4a10<tm1Jhc> PMID:16691295
- Vav2 (vav guanine nucleotide exchange factor 2): Vav2<tm1Tnr>/Vav2<tm1Tnr> PMID:17202406
- Actg2 (actin, gamma 2, smooth muscle, enteric): Actg2<em1Yiwan>/Actg2<+> PMID:36264152
- Ptprc (protein tyrosine phosphatase receptor type C): Ptprc<tm1Weis>/Ptprc<tm1Weis> PMID:11163182
- Tgfb1 (transforming growth factor, beta 1): Tgfb1<tm1Mki>/Tgfb1<tm1Mki> PMID:23503843
- Scnn1g (sodium channel, nonvoltage-gated 1 gamma): Scnn1g<tm1Bhk>/Scnn1g<tm1Bhk> PMID:9788978
- Thra (thyroid hormone receptor alpha): Thra<tm1Brnt>/Thra<+> PMID:12869545
- Ptger1 (prostaglandin E receptor 1 (subtype EP1)): Ptger1<tm1Matb>/Ptger1<tm1Matb> PMID:17710229
- Gpr4 (G protein-coupled receptor 4): Gpr4<tm1Mglg>/Gpr4<tm1Mglg> PMID:26068853
- Ncoa3 (nuclear receptor coactivator 3): Ncoa3<tm1.1Bwo>/Ncoa3<tm1.1Bwo> PMID:20534466
- Mmp17 (matrix metallopeptidase 17): Mmp17<tm1Ski>/Mmp17<tm1Ski> PMID:21347258
- Agtr1a (angiotensin II receptor, type 1a): Agtr1a<tm1Ecl>/Agtr1a<tm1Ecl> PMID:17607364
- Cybb (cytochrome b-245, beta polypeptide): Cybb<tm1Din>/Y PMID:18596078
- Cyp11b2 (cytochrome P450, family 11, subfamily b, polypeptide 2): Cyp11b2<tm2Hsk>/Cyp11b2<tm2Hsk> PMID:18039983
- Cisd2 (CDGSH iron sulfur domain 2): Cisd2<tm1Tfts>/Cisd2<tm1Tfts> PMID:19451219
- Adm (adrenomedullin): Adm<tm1Hku>/Adm<+> PMID:14620929
- Braf (B-Raf proto-oncogene, serine/threonine kinase): Braf<tm1Bbd>/Braf<+> PMID:21383153
- Wnk1 (WNK lysine deficient protein kinase 1): Wnk1<tm1.1Juha>/Wnk1<tm1.1Juha> PMID:20921400
- Mmut (methylmalonyl-Coenzyme A mutase): Mmut<tm1Pai>/Mmut<tm1.1Mrb> PMID:27519416
- Slc26a7 (solute carrier family 26, member 7): Slc26a7<tm1Sole>/Slc26a7<tm1Sole> PMID:19723628
- Pou3f3 (POU domain, class 3, transcription factor 3): Pou3f3<tm1Tno>/Pou3f3<tm1Tno> PMID:12925600
